microcephalic osteodysplastic primordial dwarfism type II
Mus musculus, Rat Genome Database disease ontology annotations

An osteochondrodysplasia that is a form of microcephalic osteodysplastic primordial dwarfism that has material basis in homozygous or compound heterozygous mutation in the PCNT gene, encoding pericentrin, on chromosome 21q22. It is characterized by intrauterine growth retardation, severe proportionate short stature, and microcephaly.

Identifier: DOID:0060609
Synonyms: Majewski osteodysplastic primordial dwarfism type II; microcephalic osteodysplastic primordial dwarfism, type 2; microcephalic osteodysplastic primordial dwarfism with tooth abnormalities; MOPD2; MOPD II; MOPDII
Parent terms: is a autosomal recessive disease; is a Microcephalic Osteodysplastic Primordial Dwarfism
Evidence codes: IAGP association of genotype and phenotype; ISO sequence orthology

Genes annotated directly (1):
- Pcnt (pericentrin (kendrin)): IAGP from MouseDO; ISO from CTD; ISO from OMIM; 5 more
